microRNA set: chr18 9383522 9400719
Species: Gallus gallus
Database: miEAA, miRBase Cluster precursor

microRNAs (2):
gga-mir-6551, gga-mir-338
